Organism: Homo sapiens
Source: Harmonizome dataset Pathway Commons Protein-Protein Interactions
Set type: interacting protein
Association: protein-protein associations from low-throughput or high-throughput protein-protein interaction data
Measurement: association by data aggregation

Genes (5):
- F11 (coagulation factor XI)
- KLKB1 (kallikrein B1)
- PLG (plasminogen)
- SKIL (SKI like proto-oncogene)
- SMURF2 (SMAD specific E3 ubiquitin protein ligase 2)

Set: TFPI2
tissue factor pathway inhibitor 2. This gene encodes a member of the Kunitz-type serine proteinase inhibitor family. The protein can inhibit a variety of serine proteases including factor VIIa/tissue factor, factor Xa, plasmin, trypsin, chymotryspin and plasma kallikrein. This gene has been identified as a tumor suppressor gene in several types of cancer. Alternative splicing results in multiple transcript variants. [provided by RefSeq, Aug 2012] (NCBI Entrez Gene Database, 7980)
Link: http://www.ncbi.nlm.nih.gov/gene/7980
